# chylomicron retention disease

Organism: Homo sapiens
Source: GenCC gene-disease validity submissions

Genes (1):
- SAR1B (secretion associated Ras related GTPase 1B): strong (autosomal recessive, Labcorp Genetics (formerly Invitae)) PMID:12692552 PMID:17945526; supportive (autosomal recessive, Orphanet) PMID:18786134 PMID:21235735; strong (autosomal recessive, PanelApp Australia) PMID:12692552

Identifier: MONDO:0009528
